Organism: Mus musculus
Source: Mouse Genome Informatics, Mammalian Phenotype annotations of single-gene genotypes

Genes whose perturbation gives this phenotype (3):
- Chtop (chromatin target of PRMT1): Chtop<tm1a(EUCOMM)Wtsi>/Chtop<tm1a(EUCOMM)Wtsi>
- Hydin (HYDIN, axonemal central pair apparatus protein): Hydin<hy3>/Hydin<hy3>
- Zfp423 (zinc finger protein 423): Zfp423<Gt(XB409)Byg>/Zfp423<Gt(XB409)Byg> PMID:17524391

Phenotype: abnormal brain interventricular foramen morphology
any structural anomaly of the paired channels that connect the lateral and third ventricles and allows cerebrospinal fluid produced in the lateral ventricles to flow into the third ventricle
Identifier: MP:0009804
Synonyms: abnormal foramen of Monro morphology; abnormal foramina of Monro morphology; abnormal interventricular foramen of CNS morphology; abnormal interventricular foramina of Monro morphology
Parent terms: is a abnormal brain ventricular system morphology
